# DD4

Organism: Caenorhabditis elegans
Source: Alliance of Genome Resources curated wild-type expression

Ventral cord motor neurons, reciprocal inhibitors, chnage synaptic pattern during postembryonic development

Genes expressed here (38):
- dve-1 (Homeobox protein dve-1): (L4 larva Ce, in situ reporter) PMID:32814896
- lev-8 (AcetylCholine Receptor): (Nematoda Life Stage, in situ reporter) PMID:15773900
- ceh-39 (Homeobox protein ceh-39): (L4 larva Ce, in situ reporter) PMID:32814896
- ceh-58 (Homeobox domain-containing protein): (L4 larva Ce, expression assay) PMID:32814896
- unc-62 (Homeobox protein unc-62): (L4 larva Ce, in situ reporter) PMID:32814896
- npr-1 (Neuropeptide receptor npr-1): (Nematoda Life Stage, in situ reporter) PMID:11896167
- mab-5 (Homeobox protein mab-5): (L4 larva Ce, in situ reporter) PMID:32814896; (Nematoda Life Stage, in situ reporter) PMID:35226663
- flp-13 (SPSAVPLIRF-amide): (Nematoda Life Stage, in situ reporter) PMID:33378642
- ceh-88 (Homeobox domain-containing protein): (L4 larva Ce, in situ reporter) PMID:32814896
- cnd-1 (Neurogenic differentiation factor 1): (Nematoda Life Stage, in situ reporter) PMID:32601060
- dop-3 (Dopamine receptor 3): (Nematoda Life Stage, in situ reporter) PMID:33378642
- ceh-44 (Homeobox protein cut-like ceh-44): (L4 larva Ce, expression assay) PMID:32814896
- ceh-74 (Homeobox domain-containing protein): (L4 larva Ce, in situ reporter) PMID:32814896
- unc-30 (Homeobox domain-containing protein;Homeobox protein unc-30): (Nematoda Life Stage, expression assay) PMID:31902393; (L4 larva Ce, in situ reporter) PMID:32814896
- ceh-18 (Homeobox protein ceh-18;POU domain protein): (L4 larva Ce, in situ reporter) PMID:32814896
- irx-1 (Putative iroquois-class homeodomain protein irx-1): (L4 larva Ce, in situ reporter) PMID:32814896
- ceh-41 (Homeobox domain-containing protein): (L4 larva Ce, in situ reporter) PMID:32814896
- ceh-89 (Homeodomain-only protein): (L4 larva Ce, expression assay) PMID:32814896
- lin-39 (Homeobox protein lin-39): (Nematoda Life Stage, in situ reporter) PMID:35226663; (Nematoda Life Stage, expression assay) PMID:31902393; 1 more
- ced-10 (Ras-related protein ced-10): (Nematoda Life Stage, in situ reporter) PMID:11714673
- nsy-7 (Transcription factor nsy-7): (L4 larva Ce, in situ reporter) PMID:32814896
- zag-1 (Zinc finger E-box-binding homeobox protein zag-1): (L4 larva Ce, in situ reporter) PMID:32814896
- flp-3 (TPLGTMRF-amide): (dauer larva Ce, in situ reporter) PMID:33378642
- ceh-38 (Homeobox protein ceh-38;One cut domain family member): (L4 larva Ce, in situ reporter) PMID:32814896
- unc-25 (Glutamate decarboxylase;Glutamate decarboxylase 1): (Nematoda Life Stage, in situ reporter) PMID:9880574; (Nematoda Life Stage, in situ reporter) PMID:32601060; 3 more
- coq-8 (Atypical kinase coq-8, mitochondrial): (Nematoda Life Stage, in situ reporter) PMID:16412698
- ceh-13 (Homeobox protein ceh-13): (L4 larva Ce, in situ reporter) PMID:32814896
- unc-47 (Vesicular GABA transporter): (Nematoda Life Stage, in situ reporter) PMID:10414952; (Nematoda Life Stage, in situ reporter) PMID:27740909; 1 more
- lin-41 (Protein lin-41): (Nematoda Life Stage, expression assay) PMID:35622497
- ina-1 (Integrin alpha ina-1): (L4 larva Ce, in situ reporter) PMID:31461926; (L1 larva Ce, in situ reporter) PMID:31461926
- ceh-30 (Homeobox protein ceh-30): (L4 larva Ce, in situ reporter) PMID:32814896
- ceh-82 (Homeobox domain-containing protein): (L4 larva Ce, in situ reporter) PMID:32814896
- ceh-100 (Homeobox domain-containing protein): (L4 larva Ce, expression assay) PMID:32814896
- ceh-20 (Homeobox protein ceh-20): (L4 larva Ce, expression assay) PMID:32814896
- unc-46 (Lysosome-associated membrane glycoprotein 5): (Nematoda Life Stage, in situ reporter) PMID:27740909; (Nematoda Life Stage, in situ reporter) PMID:33378642
- ceh-21 (Homeobox protein ceh-21): (L4 larva Ce, in situ reporter) PMID:32814896
- kin-20 (Casein kinase I isoform delta): (L2 larva Ce, in situ reporter) PMID:31910362; (L1 larva Ce, in situ reporter) PMID:31910362; 1 more
- ceh-48 (One cut domain family member): (L4 larva Ce, in situ reporter) PMID:32814896

Identifier: WBbt:0004826
Parent terms: is a DD neuron; is a ventral cord neuron
